microRNA set: Highly expressed in Stellate cell
Species: Homo sapiens
Database: miEAA, Cellular miRNAome Highly expressed mature

microRNAs (2):
hsa-miR-100-5p hsa-miR-21-5p
